# MP_AMINOACIDURIA

Organism: Mus musculus
Source: MSigDB 2026.2.Mm, Mammalian Phenotype Ontology

excretion of amino acids in the urine, especially in excessive amounts

Members (26):
- Fah (fumarylacetoacetate hydrolase)
- Mocs1 (molybdenum cofactor synthesis 1)
- Aldh4a1 (aldehyde dehydrogenase 4 family, member A1)
- Hal (histidine ammonia lyase)
- Whamm (WAS protein homolog associated with actin, golgi membranes and microtubules)
- Dbt (dihydrolipoamide branched chain transacylase E2)
- Slc7a7 (solute carrier family 7 (cationic amino acid transporter, y+ system), member 7)
- Slc22a5 (solute carrier family 22 (organic cation transporter), member 5)
- Slc7a9 (solute carrier family 7 (cationic amino acid transporter, y+ system), member 9)
- Slc6a18 (solute carrier family 6 (neurotransmitter transporter), member 18)
- Slc6a19 (solute carrier family 6 (neurotransmitter transporter), member 19)
- Akr1a1 (aldo-keto reductase family 1, member A1)
- Gldc (glycine decarboxylase)
- Aga (aspartylglucosaminidase)
- Aldh5a1 (aldhehyde dehydrogenase family 5, subfamily A1)
- Cth (cystathionine gamma lyase)
- Slc3a1 (solute carrier family 3, member 1)
- Prodh2 (proline dehydrogenase (oxidase) 2)
- Clcn5 (chloride channel, voltage-sensitive 5)
- Mocs2 (molybdenum cofactor synthesis 2)
- Hnf1a (HNF1 homeobox A)
- Aprt (adenine phosphoribosyl transferase)
- Slc16a10 (solute carrier family 16 (monocarboxylic acid transporters), member 10)
- Slc23a1 (solute carrier family 23 (nucleobase transporters), member 1)
- Cltrn (collectrin, amino acid transport regulator)
- Ggt1 (gamma-glutamyltransferase 1)

Exact source: MP:0003311
